tirofiban
Homo sapiens, DSigDB

Evidence: text mining of abstracts

Genes named with it (6):
- F9 (coagulation factor IX): PMID 22440491, 21527535, 22234385, 21572750, 20039931
- MMEL1 (membrane metalloendopeptidase like 1): PMID 21940058, 20133435, 22525351, 23981616, 20039931
- PLAT (plasminogen activator, tissue type): PMID 21487223, 22633401, 23139853, 24024071, 24824295, 23589671
- PLAU (plasminogen activator, urokinase): PMID 19892814, 24024071, 21808986, 24059896, 24059583, 23981616
- SERPINA5 (serpin family A member 5): PMID 21744314, 22252901, 21574008, 21301621, 21948020, 21764662
- VWF (von Willebrand factor): PMID 20001786, 23589671, 21320283, 23981616, 21220740, 24564943
